Organism: Homo sapiens
Source: Harmonizome dataset Reactome Pathways 2024
Set type: pathway
Association: protein-pathway associations from curated pathways
Measurement: association by literature curation

Genes (302):
ADCY1 ADCY2 ADCY3 ADCY4 ADCY5 ADCY6 ADCY7 ADCY8 ADCY9 ADRM1 AGO1 AGO2 AGO3 AGO4 AHCYL1 AKT1 AKT1S1 AKT2 AKT3 AREG ATF2 ATN1 BAD BDNF BMI1
BTC CALM1 CAMK2A CAMK2B CAMK2D CAMK2G CAMK4 CAMKK1 CAMKK2 CASP9 CBX2 CBX4 CBX6 CBX8 CD19 CD28 CD80 CD86 CDKN1A CDKN1B CHD3 CHD4 CHUK CNOT6L CREB1
CSNK2A1 CSNK2A2 CSNK2B EED EGF EGFR EGR1 EPGN ERBB2 ERBB3 ERBB4 EREG ESR1 ESR2 EZH2 FGF1 FGF10 FGF16 FGF17 FGF18 FGF19 FGF2 FGF20 FGF22 FGF23
FGF3 FGF4 FGF5 FGF6 FGF7 FGF8 FGF9 FGFR1 FGFR2 FGFR3 FGFR4 FLT3 FLT3LG FOXO1 FOXO3 FOXO4 FOXO6 FRK FRS2 FYN GAB1 GAB2 GATAD2A GATAD2B GRB2
GRK2 GSK3A GSK3B HBEGF HDAC1 HDAC2 HDAC3 HDAC5 HDAC7 HGF ICOS IER3 IL1RAP IL33 IL33R INS INSR IRAK1 IRAK4 IRS1 IRS2 ITPR1 ITPR2 ITPR3 JUN
KDM1A KIT KITLG KL KLB KPNA2 LAMTOR1 LAMTOR2 LAMTOR3 LAMTOR4 LAMTOR5 LCK MAF1 MAPK1 MAPK3 MAPKAP1 MBD3 MDM2 MECOM MET MKRN1 MLST8 MOV10 MTA1 MTA2
MTA3 MTOR MYD88 NBEA NEDD4 NR2E1 NR4A1 NRG1 NRG2 NRG3 NRG4 NTF3 NTF4 NTRK2 NTRK3 OTUD3 PDE1A PDE1B PDE1C PDGFA PDGFB PDGFRA PDGFRB PDPK1 PHC1
PHC2 PHC3 PHLPP1 PHLPP2 PIK3AP1 PIK3CA PIK3CB PIK3CD PIK3R1 PIK3R2 PIK3R3 PIP4K2A PIP4K2B PIP4K2C PIP5K1A PIP5K1B PIP5K1C PLCG1 PML PPARG PPP2CA PPP2CB PPP2R1A PPP2R1B PPP2R5A
PPP2R5B PPP2R5C PPP2R5D PPP2R5E PREX2 PRKACA PRKACB PRKACG PRKAR1A PRKAR1B PRKAR2A PRKAR2B PRKCA PRKCD PRKCE PRKCG PRKX PRR5 PSMA1 PSMA2 PSMA3 PSMA4 PSMA5 PSMA6 PSMA7
PSMB1 PSMB2 PSMB3 PSMB4 PSMB5 PSMB6 PSMB7 PSMC1 PSMC2 PSMC3 PSMC4 PSMC5 PSMC6 PSMD1 PSMD11 PSMD12 PSMD13 PSMD14 PSMD2 PSMD3 PSMD6 PSMD7 PSMD8 PTEN PTPN11
RAC1 RAC2 RBBP4 RBBP7 RCOR1 REST RHEB RHOG RICTOR RING1 RNF146 RNF2 RPS27A RPS6KB2 RPTOR RRAGA RRAGB RRAGC RRAGD SALL4 SCMH1 SEM1 SGK1 SLC38A9 SNAI1
SNAI2 SRC STRN STUB1 SUZ12 TGFA THEM4 TNKS TNKS2 TNRC6A TNRC6B TNRC6C TP53 TRAF6 TRAT1 TRIB3 TRIM27 TSC2 UBA52 UBB UBC USP13 USP7 VAPA VAV1
WWP2 XIAP

Gene list: Intracellular signaling by second messengers
Link: https://reactome.org/PathwayBrowser/#/R-HSA-9006925
